Organism: Drosophila melanogaster
Source: Alliance of Genome Resources curated wild-type expression

Genes expressed here (15):
- Ntan1 (N-terminal amidohydrolase 1): (third instar larval stage, in situ reporter) PMID:22649226; (third instar larval stage, in situ reporter) PMID:30002129; 1 more
- ct (cut): (third instar larval stage, immunohistochemistry) PMID:30002129
- lig (lingerer): (late third instar larval stage, in situ reporter) PMID:14668197
- spin (spinster): (third instar larval stage, in situ reporter) PMID:29487331; (third instar larval stage, in situ reporter) PMID:25065772
- Nrx-IV (Neurexin IV): (third instar larval stage, immunohistochemistry) PMID:30002129
- wrapper (wrapper): (third instar larval stage, in situ reporter) PMID:29138279
- Mdr65 (Multi drug resistance 65): (third instar larval stage, in situ reporter) PMID:25065772; (embryonic stage, in situ reporter) PMID:28133822; 1 more
- Ncc69 (sodium chloride cotransporter 69): (embryonic stage 16, RNA in situ) PMID:21125654
- apt (apontic): (third instar larval stage, immunohistochemistry) PMID:30002129
- moody (moody): (second instar larval stage, in situ reporter) PMID:29440220; (larval stage, in situ reporter) PMID:22351615; 5 more
- how (held out wings): (embryonic stage, in situ reporter) PMID:22461565; (embryonic stage 16, immunohistochemistry) PMID:18984040
- MFS3 (Major Facilitator Superfamily Transporter 3): (first instar larval stage, in situ reporter) PMID:25294943
- svp (seven up): (third instar larval stage, in situ reporter) PMID:25065772
- Gli (Gliotactin): (third instar larval stage, in situ reporter) PMID:22649226
- gce (germ cell-expressed bHLH-PAS): (wandering third instar larval stage, in situ reporter) PMID:28522854

Further genes annotated to more specific terms (24):
fz3, pain, loco, Gabat, wg, NimC4, gcm, zyd, ftz, Eaat1, zfh1, CG3168, fabp, cas, mirr, repo, bero, salm, hkb, CG5080, H15, Dll, Nagk, pnt

Structure: embryonic/larval CNS subperineurial glial cell
Glial cell of the embryonic/larval CNS subperineurial glial sheath. These cells are rich in septate junctions and are a principal component of the larval blood-brain-barrier (Edwards and Meinertzhagen, 2010). They derive from the mesoderm (Edwards et al., 1993). In the larval abdomen there are typically 8 (but sometimes 9) subperineural glial cells per abdominal hemineuromere (Ito et al., 1995).
Identifier: FBbt:00007598
Parent terms: is a CNS subperineurial glial cell; is a embryonic/larval lateral glial cell; is a embryonic/larval subperineurial glial cell; part of larval central nervous system
Child terms with annotated genes: larval A-subperineurial glial cell (14); larval B-subperineurial glial cell (14); medial dorsal subperineurial glial cell (12); dorsal lateral subperineurial glial cell (12); ventral lateral subperineurial glial cell (13); lateral ventral subperineurial glial cell (11); medial ventral subperineurial glial cell (11); medial lateral subperineurial glial cell (2)
